Organism: Mus musculus
Source: Enrichr library TRANSFAC and JASPAR PWMs
Set type: genes with a predicted binding motif of a transcription factor near the promoter
Resource: http://jaspar.genereg.net/html/DOWNLOAD/

Genes (1779):
1500009L16Rik, 1700008P02Rik, 1700010I14Rik, 1700013D24Rik, 1700013G24Rik, 1700030J22Rik, 1700065D16Rik, 1700071K01Rik, 2300009A05Rik, 2510002D24Rik, 2610008E11Rik, 2610524H06Rik, 2810021J22Rik, 4921504E06Rik, 4921509C19Rik, 4921524L21Rik, 4930474N05Rik, 4930563E22Rik, 4930571K23Rik, 4930579F01Rik, 4932415M13Rik, 4933402J07Rik, 5430402E10Rik, 6430550D23Rik, Marchf7,
9330159F19Rik, 9530068E07Rik, A630073D07Rik, Aadacl2fm2, Aadacl4fm2, Abca8b, Abcb1a, Abcb1b, Abcb5, Abi1, Acadvl, Acbd5, Acbd7, Acer1, Acot12, Acsbg1, Acsm2, Actl6b, Actr1b, Adad1, Adam1a, Adam2, Adam28, Adam29, Adam34,
Adam34l, Adam4, Adamts9, Add3, Adipor2, Adora3, Afp, Agmat, Ahi1, AI661453, AI846148, Akip1, Akr1c20, Akr1c21, Akr1e1, Aldh2, Alpk1, Amelx, Amy1, Anapc13, Ang4, Ang5, Ang3, Angptl3, Ankk1,
Ankrd50, Ankrd55, Ankrd61, Anks4b, Anp32a, Anxa10, Ap2b1, Api5, Apool, Aqp11, Arhgap5, Arhgef38, Arid5b, Arl5b, Armc8, Arpp21, Asb17, Asb9, Ascl3, Asgr1, Ash1l, Ash2l, Asic5, Aspa, Aspm,
Atad2b, Atf6, Atp4b, Atp5po, Atrx, Atxn10, Aunip, Aurkb, Avpr2, AY026312, AY761185, B3galt2, B3galt5, Bank1, Bbox1, BC014805, BC030500, BC048599, BC048943, BC051070, Bche, Bcl2a1c, Bcl2l2, Bdh1, Bdnf,
Becn1, Best3, Bet1, Birc2, Birc7, Bmpr1b, Bpifb2, Bptf, Brcc3, Brd4, Bst2, Btaf1, Btbd35f10, Btbd35f11, Btbd35f12, Btbd35f14, Btbd35f17, Btbd35f18, Btbd35f2, Btbd35f20, Btbd35f28, Btbd35f4, Btbd35f5, Btbd35f7, Btn1a1,
C3ar1, Ca2, Ca5a, Ca5b, Cables1, Cacna1b, Cacna2d1, Calhm4, Cand2, Capn9, Card6, Carf, Carns1, Cars1, Casp8ap2, Catspere2, Ccdc116, Ccdc120, Ccdc14, Ccdc166, Ccdc170, Ccdc174, Ccdc181, Ccdc202, Ccdc33,
Ccdc62, Ccdc70, Ccdc77, Ccdc88a, Ccdc89, Ccdc9, Cckar, Ccl20, Ccnb3, Ccnh, Ccp110, Cct2, Cct6b, Cd101, Cd200r2, Cd200r4, Cd209d, Cd22, Cd247, Cd28, Cd53, Cd63, Cd83, Cdadc1, Cdc50c,
Cdh18, Cdh19, Cdk1, Ceacam11, Celf2, Cenpa, Cenpu, Cep170, Cerkl, Ces1g, Cfap276, Cfap47, Cfap69, Cfap97d1, Cfc1, Cfhr1, Chi3l1, Chn1, Cib1, Clasrp, Clca4a, Clcc1, Clcn7, Cldn34b4, Cldn34d,
Clec1a, Clec2e, Clec3a, Clec4b2, Clec7a, Clock, Clrn2, Clstn3, Cltb, Clvs1, Clvs2, Cndp2, Cnot4, Cnrip1, Cntn3, Cntn4, Cntnap2, Col10a1, Col19a1, Col2a1, Col3a1, Col4a6, Col5a2, Col8a1, Colec10,
Commd2, Commd6, Coq2, Coq5, Coq9, Cox18, Cpeb4, Cpne8, Cpxcr1, Cracr2a, Crb1, Crisp1, Crtap, Crx, Cryz, Csf3r, Csn1s2b, Csn2, Csn3, Cst9, Ct45a, Gip, Ctnna3, Ctns, Ctr9,
Ctsq, Cwf19l1, Cxcl11, Cxcl9, Cxcr3, Cyb5r2, Cybb, Cyfip2, Cylc1, Cpn1, Cyp17a1, Cyp2ab1, Cyp2c29, Cyp2c37, Cyp2c39, Cyp2c40, Cyp2c54, Cyp2c65, Cyp2j11, Cyp3a11, Cyp8b1, D17H6S53E, D630023F18Rik, D830030K20Rik, Dapk3,
Dcaf8l, Dcdc2b, Dcstamp, Dctd, Dctn5, Dcun1d1, Dcun1d5, Ddrgk1, DEAR1, Cr2, Defa21, Defa22, Defa26, Defa29, Defa32, Defa34, Defa35, Defa4, Defa40, Defa41, Defa5, Defb1, Defb38, Defb39, Defb42,
Defb48, Defb6, Deup1, Dgat2l6, Dhrs2, Dhrs7b, Dhtkd1, Dhx57, Dicer1, Dkk4, Dlat, Dlg4, Dlx6, Dmd, Dmtf1l, Dnah6, Dnajb12, Dok6, Dph6, Dppa3, Dus1l, Dync1i1, Dynlt5, Eaf2, Echdc1,
Eef1akmt1, Eef2k, Efcab5, Efcab9, Egr1, Eif1a, Eif1ad4, Eif1ad8, Eif2ak1, Eif4a1, Eif4g2, Elapor1, Elavl4, Elk4, Elovl3, Emc2, Emc7, Emid1, Eml4, Endog, Enkur, Enpp1, Entpd5, Erbb2, Ergic3,
Ern2, Esp1, Esp23, Esp34, Esp36, Esp4, Esrrg, Etaa1, F9, Fa2h, Fam114a1, Fam131b, Fam228a, Fam43a, Fancc, Farsa, Fbxo4, Fbxw26, Fbxw7, Fcer1a, Fcrl6, Fez2, Fgb, Fgf8, Fgfbp3,
Flg2, Fntb, Fosb, Foxb1, Foxd3, Fpr-rs6, Frmd7, Frmpd3, Frrs1, Fscb, Fshb, Gab3, Galnt12, Galntl5, Galr2, Gar1, Gatad2b, Gcn1, Ghrl, Gigyf2, Gja3, Gjc1, Glud1, Gm10136, Gm10267,
Gm12886, Gm12887, Gm13043, Gm14151, Gm14743, Gm14744, Gm2663, Gm381, Gm382, Gm3867, Gm4567, Gm4787, Gm4841, Gm4952, Gm5113, Gm5458, Gm5797, Gm5800, Gm5938, Gm773, GMCL1L, Gmfg, Gna11, Gnrh1, Golt1b,
Gorab, Gpatch2, Gpm6a, Gpr15, Gpr161, Gpr174, Gpr22, Gpr34, Gpr37, Gpsm2, Grem1, Grem2, Gria4, Grk6, Gsdmc2, Gsdmc3, Gsdmc4, Gzma, Gzmn, H1f3, H1f4, H2-M10.3, H2ac1, H2al2b, H2al2c,
H2bw2, H3c6, H3f3a, Hace1, Hat1, Hax1, Hbb-bh1, Hdac10, Hdx, Hebp2, Heca, Hecw1, Heph, Hif1a, Hif1an, Hipk4, Hmgcll1, Hmgn3, Hormad1, Hps6, Hrnr, Hsd11b1, Hsd17b3, Hspb1, Hspbp1,
Hycc1, Hycc2, Icos, Ido1, Ifi27, Ifi27l2a, Ifit1bl1, Ifit1bl2, Ifitm1, Ifna11, Ifna14, Ifna16, Ifna6, Ift52, Ift56, Ik, Ikbkg, Il17f, Il18, Il1rn, Il33, Il36b, Il4, Il9r, Impa1,
Impg2, Inpp4b, Ints13, Ints3, Iqcf6, Irak1bp1, Irf5, Itfg2, Itga8, Itpa, Izumo3, Jchain, Kap, Kcnf1, Kcnip4, Kcnj15, Kcnu1, Kctd6, Kdm4d, Kdm8, Keg1, Kif18a, Kif26b, Kif6, Kifc1,
Kifc5b, Klf9, Klhl1, Klhl17, Klhl20, Klhl7, Klk9, Klra1, Klra10, Klra14-ps, Klra15, Klra17, Klra18, Klra19, Klra21, Klra22, Klra3, Klra4, Klra5, Klra6, Klra7, Klra8, Klra9, Klrb1, Klrb1f,
Klrc2, Klrc3, Klri1, Klrk1, Kremen1, Krt10, Krt19, Krt25, Krt42, Krt81, Krtap1-4, Krtap10-24, Krtap19-3, Krtap19-4, Krtap20-2, Krtap22-2, Krtap26-1, Krtap31-1, Krtap4-1, Krtap4-22, Krtap4-25, Krtap4-27, Krtap4-9, Krtap7-1, Krtap8-1,
Krtap9-21, Krtap9-3, Lama2, Lamp3, Lamp5, Lamtor5, Lca5, Lce1f, Lce1h, Lce3a, Ldb1, Ldlrad3, Ldlrap1, Lef1, Lhx9, Lilra6, Lilrb4a, Lilrb4b, Lin7a, Lingo2, Lipa, Lipf, Lipn, Llph, Lmo2,
Lmod3, LOC100502936, Lpp, Lrrc19, Lrrc3, Lrrc34, Ltk, Lum, Lurap1l, Ly9, M1ap, Mageb5, Maged1, Maml1, Manba, Manbal, Maoa, Maob, Map2k4, Mark2, Mccc1, Mcm3ap, Mcph1, Med1, Med27,
Med7, Mettl15, Mettl2, Mettl8, Mgat4c, Mgst2, Mia, Micos10, Mid1, Miga1, Mios, Mmrn1, Mob1a, Morf4l2, Mpc1l, Mpp2, Mrgprx1, Mrpl36, Mrpl45, Mrps17, Mrps31, Ms4a13, Ms4a2, Ms4a4b, Ms4a5,
Pip, Mtfr2, Mtg1, Mthfd2, Mtnr1a, Mto1, Myadm, Myf5, Mymx, Myo1h, Naa20, Naip1, Nap1l2, Nap1l3, Nck1, Nckap1l, Nckap5, Ncoa5, Ndn, Ndst3, Ndst4, Ndufa10, Ndufb8, Ndufv3, Nek3,
Nek6, Nemp1, Nfu1, Nipal4, Nlrp2, Nlrp4b, Nlrp4c, Nlrp4f, Nlrp4g, Nlrp9b, Nme9, Nms, Notch3, Notch4, Nr2f1, Nrg4, Nrip2, Nts, Nuf2, Nup210, Nusap1, Nvl, Nxpe2, Nyap2, Oacyl,
Oaz3, Obp1a, Ocel1, Ociad2, Odf4, Olfm3, Olfml2b, Olfr100, OLFR301, Opalin, Or10a3, Or10a4, Or10a48, Or10ag52, Or10ag54, Or10ag56, Or10ag58, Or10ag59, Or10ak14, Or10al5, Or10al6, Or10d1b, Or10g7, Or10j27, Or10j3,
Or10j7, Or10q1, Or10q1b, Or10q3, Or10w1, Or10z1, Or11g27, Or11h23, Or11h7, Or12d2, Or12e1, Or12e10, Or12e13, Or12e7, Or12e9, Or12k5, Or13d1, Or13g1, Or14a258, Or14a260, Or14c39, Or14c41, Or14c43, Or14c45, Or14c46,
Or14j10, Or14j2, Or14j5, Or14j6, Or14j7, Or14j8, Or14j9, Or1af1, Or1b1, Or1e19, Or1e26, Or1e32, Or1j1, Or1j14, Or1j21, Or1l8, Or1m1, Or1p1, Or1q1, Or1r1, Or2a14, Or2a52, Or2ad1, Or2ag12, Or2ag18,
Or2aj6, Or2b2b, Or2b4, Or2d3b, Or2g1, Or2h15, Or2h1b, Or2j3, Or2l13b, Or2m12, Or2m13, Or2n1, Or2n1b, Or2n1c, Or2t26, Or2t46, Or2v2, Or2y16, Or2y1b, Or2z2, Or4a15, Or4a2, Or4a27, Or4a39, Or4a66,
Or4a69, Or4a70, Or4a71, Or4a72, Or4a78, Or4a80, Or4a81, Or4b1, Or4c1, Or4c10, Or4c100, Or4c101, Or4c102, Or4c103, Or4c104, Or4c106, Or4c107, Or4c108, Or4c109, Or4c11, Or4c110, Or4c111, Or4c112, Or4c113, Or4c115,
Or4c116, Or4c117, Or4c118, Or4c11c, Or4c120, Or4c121, Or4c122, Or4c12b, Or4c15, Or4c29, Or4c31, Or4c35, Or4e1, Or4e2, Or4e5, Or4f14, Or4f14b, Or4f14d, Or4f47, Or4f52, Or4f53, Or4f54, Or4f59, Or4f6, Or4f60,
Or4f61, Or4g17, Or4g7, Or4k1, Or4k15, Or4k15b, Or4k35, Or4k36, Or4k41, Or4k42, Or4k44, Or4k45, Or4k47, Or4k48, Or4k49, Or4k5, Or4k51, Or4k52, Or4k77, Or4l1, Or4l15, Or4m1, Or4n4, Or4n4b, Or4p18,
Or4p19, Or4p20, Or4p22, Or4p7, Or51a25, Or51a5, Or51a6, Or51a7, Or51ab3, Or51ac3, Or51ah3, Or51f1e, Or51k2, Or51l14, Or51l4, Or51v14, Or51v8, Or52a20, Or52a24, Or52ab4, Or52e15, Or52e2, Or52e3, Or52e4, Or52e5,
Or52e8, Or52i2, Or52n2c, Or52n3, Or52n4b, Or52n5, Or52s1b, Or52z13, Or56a3b, Or56a4, Or5ac16, Or5ac17, Or5ac19, Or5ac21, Or5ac22, Or5ac24, Or5ac25, Or5ae1, Or5ae2, Or5af1, Or5ak23, Or5ak24, Or5ak25, Or5al1, Or5al5,
Or5al6, Or5al7, Or5ap2, Or5aq1, Or5aq6, Or5b101, Or5b102, Or5b106, Or5b108, Or5b111, Or5b112, Or5b116, Or5b117, Or5b118, Or5b119, Or5b12, Or5b120, Or5b121, Or5b122, Or5b123, Or5b21, Or5b96, Or5d18, Or5d20, Or5d35,
Or5d38, Or5d39, Or5d40, Or5d41, Or5g26, Or5g29, Or5h17, Or5h18, Or5h23, Or5h26, Or5i1, Or5k1, Or5k15, Or5k17, Or5k3, Or5l13, Or5l14, Or5m10b, Or5m11, Or5m11b, Or5m12, Or5m13b, Or5m3, Or5m5, Or5m8,
Or5m9, Or5m9b, Or5p1, Or5p4, Or5p50, Or5p51, Or5p52, Or5p58, Or5p59, Or5p60, Or5p61, Or5p62, Or5p63, Or5p64, Or5p66, Or5p67, Or5p68, Or5p69, Or5p70, Or5p72, Or5p76, Or5p78, Or5p80, Or5p81, Or5t17,
Or5t18, Or5t5, Or5t7, Or5v1b, Or5w1, Or5w11, Or5w12, Or5w13, Or5w14, Or5w15, Or5w17, Or5w18, Or5w19, Or5w1b, Or5w20, Or5w22, Or6aa1, Or6b3, Or6b6, Or6b9, Or6c1b, Or6c2, Or6c201, Or6c202, Or6c205,
Or6c206, Or6c207, Or6c209, Or6c211, Or6c213, Or6c216, Or6c217, Or6c219, Or6c2b, Or6c3, Or6c33, Or6c35, Or6c38, Or6c3b, Or6c5, Or6c5c, Or6c66, Or6c69b, Or6c70, Or6c74, Or6c75, Or6c76, Or6c76b, Or6z5, Or6z7,
Or7a36, Or7a40, Or7d10, Or7d9, Or7e165, Or7e166, Or7e168, Or7e170, Or7e173, Or7e174, Or7e175, Or7e176, Or7e177, Or7g18, Or7g19, Or7g20, Or7g21, Or7g27, Or7g28, Or7g29, Or7g31, Or7g32, Or7g33, Or7g35, Or8b1,
Or8b3, Or8b40, Or8b41, Or8b42, Or8b46, Or8b48, Or8b52, Or8b55, Or8b56, Or8b57, Or8c16, Or8d1b, Or8g19, Or8g22, Or8g23, Or8g24, Or8g26, Or8g28, Or8g30, Or8g32, Or8g33, Or8g34, Or8g35, Or8g4, Or8g50,
Or8g51, Or8g52, Or8g53, Or8g54, Or8h10, Or8h7, Or8h8, Or8i2, Or8j3b, Or8j3c, Or8k1, Or8k16, Or8k17, Or8k18, Or8k21, Or8k22, Or8k23, Or8k24, Or8k25, Or8k27, Or8k28, Or8k3, Or8k30, Or8k32, Or8k33,
Or8k35, Or8k36, Or8k37, Or8k38, Or8k39, Or8k40, Or8k41, Or8k53, Or8u10, Or8w1, Or9g19, Or9g4, Or9i1, Or9i14, Or9i1b, Or9i2, Or9k2b, Or9m1b, Or9m2, Or9s18, Os9, Osbpl3, Osbpl9, Ostm1, Palm3,
Panx3, Pappa, Paqr3, Pard3, Parp4, Pate11, Pate5, Pbp2, Pcdh18, Pcdha10, Pcdha11, Pcdha12, Pcdha2, Pcdha3, Pcdha7, Pcdhb11, Pcdhb18, Pcdhb21, Pcmtd1, Pdcd1lg2, Pdcd6ip, Pde1a, Pde1c, Pde4d, Pde4dip,
Pdlim5, Pex11g, Pgk2, Pgpep1l, Phactr2, Pheta1, Phf10, Phf20l1, Phkg1, Pias1, Pih1d1, Pik3cd, Pira1, Pkd1l3, Plac8, Plb1, Plch1, Plcl1, Pld4, Plek, Plekhg1, Plekhg5, Plekhh1, Plekhh3, Plg,
Pltp, Plxna3, Pm20d2, Pmp2, Pnkd, Pnma1, Pnma8a, Pnpt1, Polb, Poldip2, Polr3a, Pon2, Pop7, Postn, Pou6f1, Pou6f2, Pparg, Ppl, Ppm1n, Ppp2r3a, Ppp2r5e, Ppp4r3c1, Prame62, Pramel16, Pramel4,
Pramel48, Prdm10, Prh1, Prickle2, Prl, Prl2a1, Prl2c1, Prl3b1, Prl3c1, Prl4a1, Prl6a1, Prl7a1, Prl7a2, Prl7b1, Procr, Prox2, Prp2, Prpf6, Prr9, Prrt1, Prss3b, Prss40, Prss46, Prss55, Psma8,
Psmd2, Psme1, Pstk, Ptger3, Ptpn11, Ptprd, Ptprr, Pwwp3b, Pxmp2, Pyroxd1, Rab11fip1, Rab18, Rab32, Rab5if, Rad51ap1, Rad51ap2, Ralyl, Rasl2-9, Rbis, Rbm42, Rbms2, Rbpjl, Rbpms, Rcbtb2, Rchy1,
Rcvrn, Rdh11, Reg2, Reg3g, Repin1, Rerg, Rfc5, Rflnb, Rfpl4b, Rfx3, Rgs18, Rhag, Rhov, Rhox2a, Rhox2b, Rhox2c, Rhox2f, Rhox2g, Rhox2h, Rhox3a, Rhox3h, Ric8b, Rimbp3, Riox2, Ripk2,
Rnase6, Rnd3, Rnf11, Rnf112, Rnf113a1, Rnf13, Rnf183, Rnf216, Rnf217, Rp1, Rpl27, Rplp0, Rpn1, Rprm, Rps4x, Rpusd2, Rragb, Rrp15, Rtf1, Rtkn2, Rtl3, Rtl8a, Rtn4, Runx1t1, Saa4,
Sacs, Samd10, Samd3, Samd7, Samt3, Saxo5, Sbds, Sbp, Cd36, Scpppq1, Sdha, Sec22b, Sec61g, Sel1l2, Selenon, Serinc1, Serpina7, Serpinb1c, Serpinb6d, Serpinb7, Serpinb8, Serpine1, Serpini2, Set, Setd6,
Sf3a3, Sft2d1, Sgcz, Sgf29, Sgo2a, Sgo2b, Sh3bgr, Sidt2, Siglec15, Siglecl2, Sis, Skint11, Skint2, Skint3, Skint4, Skint5, Skint6, Skint8, Skp1, Slamf6, Slc10a4-ps, Slc17a6, Slc18b1, Slc19a3, Slc22a5,
Slc24a2, Slc25a19, Slc25a20, Slc25a31, Slc25a36, Slc29a2, Slc2a9, Slc35f1, Slc36a1, Slc38a4, Slc39a10, Slc45a2, Slc5a4b, Slc5a7, Slc5a8, Slc67a1, Slc6a20a, Slc6a20b, Slc71a2, Slc7a4, Slc8a1, Slco6c1, Slfn14, Slitrk1, Smap2,
Smdt1, Smg7, Smim23, Smim8, Smox, Smpdl3b, Smu1, Snap23, Sncb, Snrk, Snrnp70, Snrpn, Snta1, Snx12, Snx13, Snx16, Snx2, Snx25, Sohlh2, Sorbs2, Sowaha, Sp7, Spata17, Spata31, Spen,
Spice1, Spink12, Spink4, Spink7, Spinkl, Spint4, Spmip7, Spock3, Spopfm2, Sprr2a1, Sprr2a2, Sprr2d, Sprr3, Spry3, Sptlc3, Spz1, Srarp, Srek1ip1, Srsf11, Srsf12, Srsf19, Sstr4, Stap1, Steep1, Stk35,
Stk4, Strbp, Sult1d1, Sult1e1, Sult2a3, Sult2a5, Sult2a6, Sult2a8, Sult3a2, Svep1, Syce1, Syne1, Syne2, Synj2, Sytl2, Taar7a, Taf1, Taf13, Tas2r102, Tas2r103, Tas2r107, Tas2r109, Tas2r110, Tas2r115, Tas2r116,
Tas2r119, Tas2r121, Tas2r123, Tas2r136, Tas2r139, Tas2r140, Tbc1d10a, Tbx22, Tcerg1, Me1, Tdpoz8, Tecr, Tecrl, Teddm1b, Teddm3, Tekt2, Terb1, Terb2, Tescl, Tesl1, Tex10, Tex15, Tex21, Tfeb, Tfec,
Tff3, Tgif2lx1, Tgif2lx2, Thsd4, Timd2, Timd5, Tkt, Tlr5, Tlx1, Tm4sf1, Tm4sf20, Tmcc3, Tmco5b, Tmed11, Tmem115, Tmem116, Tmem117, Tmem170, Tmem207, Tmem86b, Tmprss15, Tmprss7, Tnfrsf10b, Tnfrsf13b, Tnfrsf17,
Tnmd, Top3b, Tpx2, Traf2, Trak2, Trappc6b, Trim10, Trim15, Trim34a, Triml2, Trmt9b, Tro, Trp63, Trpd52l3, Trpm3, Trps1, Tsku, Tsr3, Tssk4, Tstd3, Ttc22, Ttll10, Tubg2, Tulp4, Tusc3,
Txnl1, Txnrd1, Tyrp1, Tyw1, Uap1, Uba1, Ubap2, Ube2o, Ube3a, Ube3c, Ubqln3, Ubr4, Ubtd1, Uchl1, Ugt1a5, Ugt2b34, Ugt2b35, Ugt2b5, Ugt3a1, Ugt3a2, Umod, Upk3bl, Uqcc1, Uqcrb, Uqcrc1,
Usp30, Usp9y, Uxt, Vamp1, Vcam1, Vezf1, Vgll1, Vhl, Vmn1r1, Vmn1r10, Vmn1r11, Vmn1r111, Vmn1r116, Vmn1r118, Vmn1r12, Vmn1r128, Vmn1r13, Vmn1r131, Vmn1r132, Vmn1r135, Vmn1r138, Vmn1r14, Vmn1r143, Vmn1r15, Vmn1r166,
Vmn1r17, Vmn1r18, Vmn1r180, Vmn1r192, Vmn1r194, Vmn1r196, Vmn1r197, Vmn1r2, Vmn1r21, Vmn1r211, Vmn1r216, Vmn1r22, Vmn1r227, Vmn1r229, Vmn1r23, Vmn1r231, Vmn1r235, Vmn1r237, Vmn1r238, Vmn1r24, Vmn1r242, Vmn1r246, Vmn1r252, Vmn1r256, Vmn1r257,
Vmn1r26, Vmn1r29, Vmn1r3, Vmn1r30, Vmn1r31, Vmn1r34, Vmn1r4, Vmn1r43, Vmn1r47, Vmn1r48, Vmn1r5, Vmn1r6, Vmn1r62, Vmn1r63, Vmn1r65, Vmn1r66, Vmn1r67, Vmn1r68, Vmn1r69, Vmn1r71, Vmn1r73, Vmn1r75, Vmn1r76, Vmn1r77, Vmn1r79,
Vmn1r8, Vmn1r85, Vmn1r89, Vmn1r9, Vmn1r95, Vmn2r-ps158, Vmn2r103, Vmn2r105, Vmn2r106, Vmn2r108, Vmn2r109, Vmn2r110, Vmn2r111, Vmn2r112, Vmn2r115, Vmn2r116, Vmn2r117, Vmn2r15, Vmn2r16, Vmn2r17, Vmn2r19, Vmn2r20, Vmn2r21, Vmn2r22, Vmn2r25,
Vmn2r26, Vmn2r28, Vmn2r31, Vmn2r33, Vmn2r38, Vmn2r51, Vmn2r52, Vmn2r53, Vmn2r55, Vmn2r57, Vmn2r58, Vmn2r59, Vmn2r60, Vmn2r62, Vmn2r63, Vmn2r66, Vmn2r67, Vmn2r68, Vmn2r71, Vmn2r72, Vmn2r73, Vmn2r74, Vmn2r76, Vmn2r78, Vmn2r80,
Vmn2r82, Vmn2r87, Vmn2r96, Vnn3, Vpreb1a, Vps41, Vsir, Vti1b, Vwa5b2, Vxn, Wdr11, Wdr17, Wdr31, Wdr44, Wdr91, Wrnip1, Xpnpep1, Xrn1, Ydjc, Yeats2, Yif1b, Yipf7, Ykt6, Ywhab, Ywhah,
Yy2, Zbtb3, Zcchc3, Zdhhc1, Zdhhc21, Zfhx4, Zfp267, Zfp317, Zfp334, Zfp345, Zfp385b, Zfp429, Zfp474, Zfp512, Zfp575, Zfp616, Zfp72, Zfp81, Zfp84, Zfy1, Zfyve19, Zfyve9, Zkscan16, Zkscan3, Znrf2,
Zp3, Zscan18, Zscan22, Zswim3

Gene set: SRF (mouse)
